Acetylcholine bromide
Homo sapiens, DSigDB

Evidence: PubChem bioassay activity

Targets (12):
- CHRM1 (cholinergic receptor muscarinic 1)
- CHRM4 (cholinergic receptor muscarinic 4)
- CHRM5 (cholinergic receptor muscarinic 5)
- DRD1 (dopamine receptor D1)
- DRD2 (dopamine receptor D2)
- GAA (alpha glucosidase): Potency 9.9237 uM
- GALR3 (galanin receptor 3): IC50 1.658 uM
- MCOLN3 (mucolipin TRP cation channel 3)
- MRGPRX1 (MAS related GPR family member X1)
- NPY1R (neuropeptide Y receptor Y1)
- SLC5A7 (solute carrier family 5 member 7)
- TRHR (thyrotropin releasing hormone receptor)
